Organism: Homo sapiens
Source: Harmonizome dataset Pathway Commons Protein-Protein Interactions
Set type: interacting protein
Association: protein-protein associations from low-throughput or high-throughput protein-protein interaction data
Measurement: association by data aggregation

Genes (28):
KBTBD6, CUL3, RBM26, BRSK2, OBSL1, LLGL1, NUP155, TJP2, MTMR12, UBC, NSUN4, KBTBD7, KMT2A, ERC1, DES, IQGAP1, TMEM160, BIN1, MRPL45, RBFA, EIF4B, GBF1, NSMAF, POLRMT, GTF3C1,
TJP1, PI4KB, TEFM

Set: MTM1
myotubularin 1. This gene encodes a dual-specificity phosphatase that acts on both phosphotyrosine and phosphoserine. It is required for muscle cell differentiation and mutations in this gene have been identified as being responsible for X-linked myotubular myopathy. [provided by RefSeq, Jul 2008] (NCBI Entrez Gene Database, 4534)
Link: http://www.ncbi.nlm.nih.gov/gene/4534
